Compound: DPTIP
Species: Homo sapiens
Database: Probes & Drugs

Targets (8):
- ALDH1A1 (aldehyde dehydrogenase 1 family member A1): biochemical pActivity 4.45
- GAA (alpha glucosidase): biochemical pActivity 4.6
- HPGD (15-hydroxyprostaglandin dehydrogenase): biochemical pActivity 4.65
- KDM4E (lysine demethylase 4E): biochemical pActivity 4.5
- KMT2A (lysine methyltransferase 2A): biochemical pActivity 4.5
- MAPT (microtubule associated protein tau): biochemical pActivity 4.7
- MEN1 (menin 1): biochemical pActivity 4.5
- SMPD3 (sphingomyelin phosphodiesterase 3): cellular pActivity 7.52
